Disease: Familial primary pulmonary hypertension
Species: Homo sapiens
Database: DisGeNET, all sources
UMLS: C0340543
Class: Disease or Syndrome

Score 0.3 or more (17):
- BMPR2 (bone morphogenetic protein receptor type 2)
- CAV1 (caveolin 1)
- KCNK3 (potassium two pore domain channel subfamily K member 3)
- SMAD9 (SMAD family member 9)
- ACVRL1 (activin A receptor like type 1)
- ENG (endoglin)
- EIF2AK4 (eukaryotic translation initiation factor 2 alpha kinase 4)
- TBX4 (T-box transcription factor 4)
- AQP1 (aquaporin 1 (Colton blood group))
- GDF2 (growth differentiation factor 2)
- HDAC1 (histone deacetylase 1)
- SMAD1 (SMAD family member 1)
- SMAD4 (SMAD family member 4)
- HDAC4 (histone deacetylase 4)
- HDAC5 (histone deacetylase 5)
- SOX17 (SRY-box transcription factor 17)
- ATP13A3 (ATPase 13A3)

Score below 0.1, mostly text-mined (13):
- PAH (phenylalanine hydroxylase)
- SRC (SRC proto-oncogene, non-receptor tyrosine kinase)
- EDNRB (endothelin receptor type B)
- FBN1 (fibrillin 1)
- FLNA (filamin A)
- HBG2 (hemoglobin subunit gamma 2)
- IL6 (interleukin 6)
- CXCL8 (C-X-C motif chemokine ligand 8)
- TGFB1 (transforming growth factor beta 1)
- PLA1A (phospholipase A1 member A)
- PRM3 (protamine 3)
- MIR21 (microRNA 21)
- MIR27A (microRNA 27a)
